Organism: Homo sapiens
Source: Rat Genome Database disease ontology annotations
Evidence codes: IAGP association of genotype and phenotype; IEP expression pattern

Genes annotated directly (1):
- CDC73 (cell division cycle 73): IAGP from ClinVar; IAGP from OMIM; IAGP from ClinVar PMID:12434154; 18 more | disease progression, IEP PMID:27490759

Disease: parathyroid carcinoma
An endocrine gland cancer located in the parathyroid glands located in the neck.
Identifier: DOID:1540
Synonyms: carcinoma of parathyroid gland; malignant neoplasm of parathyroid gland; malignant neoplasm of the parathyroid; malignant tumor of parathyroid gland; neoplasm of parathyroid gland; parathyroid carcinomas
Parent terms: is a carcinoma; is a Parathyroid Cancer
